microRNA set: negative regulation of leukocyte proliferation (GO:0070664)
Species: Homo sapiens
Database: miEAA, GO Annotations indirect mature

microRNAs (5):
- hsa-miR-133a-3p
- hsa-miR-133b
- hsa-miR-26b-5p
- hsa-miR-513a-3p
- hsa-miR-92a-3p
